# PMC8894380-41467 2022 28754 MOESM4 ESM.xlsx-IR-geneSymbol INSR

Organism: Homo sapiens
Source: Enrichr library Rummagene kinases
Set type: gene sets mined from supplementary tables of open-access papers
Resource: https://rummagene.com/

Genes (18):
TRO, SEC14L1, WDR62, SPATA7, DRG2, IFRD2, ILF3, TAF1C, SLC6A8, XPOT, BRIX1, DUS1L, SIRT6, CLK4, VIM, SEPTIN3, TAF15, CHD4

Study: PMC8894380
